Transcription factor: OTX2 (orthodenticle homeobox 2)
Species: Homo sapiens
Database: ChEA3 tissue library, pancreas
Content: genes co-expressed with the factor in samples of this tissue

Co-expressed genes (300):
LIN28A, CDH2, PRSS35, CPN1, SYTL5, GLDC, CDH6, ZFP42, FLRT3, SLC2A3, FBN3, ARL5B, ZNF560, ZNF286A, FAT3, F2, MTTP, LIN28B, COL4A6, COL25A1, SELENOP, IGF2BP1, PCDHB5, CCDC141, TBX20,
PABPC4L, AC012078.2, PRTG, TRIM71, NR6A1, CSRP2, RPS3AP42, SP8, KCNH5, CAVIN4, SALL4, PLA2G12B, TET1, CGA, SPMIP5, ADAMTS19, RELN, DPYSL3, COL26A1, DIPK2A, CCND2, FREM2, ADGRF2P, UGT3A1, AMOT,
KEL, TLN2, UNC93A, RP11-415I12.2, MSANTD3-TMEFF1, LAMA1, PTPN5, CNTN6, NTS, PLEKHA8, ZNF48, GJA1, TEAD2, PGAM1P9, NUAK1, SOX4, IPO5P1, LRP2, LRIG3, FZD5, TRIM24, C5, UNC13C, KDM5B, HIC2,
HMGB1P38, TUBB3, MYL7, TSPAN6, FBN2, TTC6, MACROH2A2, UGT3A2, SOX11, MICOS10P4, VWCE, DPY19L3, GPR161, ACSS3, APOE, GPC3, MAGED4B, SPHKAP, CBX2, LAPTM4B, MYL3, AKR1D1, NMRK2, CYP4X1, CYMP,
ADGRL3, KDM6A, SKIL, RCN2, GUCY1A2, ACTC1, FLRT2, ENAH, TRBV30, SLIT3, LYPD6B, TMSB15A, AMHR2, CLDN19, BAMBI, PCDHB2, DBN1, TYRO3, GUCA1A, SERPINH1, ACVR2B, PGM2L1, ADAMTS9, LDHB, ATP2B1,
DNMT3A, APELA, FOXA1, QPRT, P3H1, TMEM144, NDUFB11P1, VCAN, NIPSNAP1, LRRC1, LRRN4, NPPB, OR5E1P, DCAF12L2, IDH1, FRAS1, NREP, N4BP2, PCDH10, AC104131.1, PAPSS1, ISX, MAGED2, SNCAIP, CCNJ,
GRIP1, GLYATL1, PLSCR5, ARHGAP42, SLC7A3, GDF7, NAALAD2, CLDN6, TRPC4, EXOC7, TMEM98, EPHA6, TGIF2, VRTN, CNTNAP4, HEPH, GTF2IP4, GAL3ST3, ABCC6P1, NPY1R, APOA1, LRRTM1, VTN, SVOPL, ANGPT2,
PITX2, LEFTY2, KIF26B, FZD7, NLGN4X, FN1, TLE1, CER1, HNRNPLL, ADAMTS16, HAO2, MEX3A, NCAPD2P1, GPRC5C, LAMB1, ITGAV, PCDHGB4, CCDC8, ARID3B, MFAP2, B3GALT1, NUDT4, TUBB2B, RP11-643A5.1, HYCC1,
ADH5, AFF2, GATA6, CXADR, YPEL4, PXDN, DUSP9, TMTC4, SMARCAD1, SINHCAF, DSC2, SPRING1, GASK1B, ENC1, CDX2, HHEX, CCKBR, MYH4, IGDCC4, ZNF74, ST8SIA2, VIL1, TBL1XR1, PROM1, GPC2,
AGPAT4, CHSY3, SLC7A7, RNASEH1P1, THSD7B, COL4A5, ADAM3B, PTPN13, PLS3, RP1-161N10.1, RAB11FIP4, ARID3A, HAPLN1, CDKN2B, CCDC160, AC243790.1, PROKR1, RNF19BPY, TMEFF1, LRP6, C8orf34, CYP2C56P, ARHGAP42P2, MYH10, PGA5,
PANK1, KHDRBS2, ADD3, CRYM, DNAJC22, GSTP1, GYG2, ZNF738, HNF4A, KIT, DCPH1, IVNS1ABP, SMTNL2, BIN1, TTN, DCHS1, SERINC5, RAD1P2, PCDHA10, CASK, FREM1, TIA1, LYPD1, SCN9A, H3C6,
KLHDC8B, NNAT, H3C12, AL121578.5, RP11-745H7.1, LRRN1, GDF6, RNF19BPX, PRKAB2, PROX1, JAG1, FSHR, AASS, ZNF730, ROR2, PTN, GATA4, TP53INP1, APAF1, AGO1, SPTBN1, WEE1, RP11-350D17.3, KRTAP9-9, PRICKLE1
